Organism: Homo sapiens
Source: miEAA, miRPathDB GO Biological process mature

microRNAs (7):
hsa-miR-126-3p, hsa-miR-184, hsa-miR-199a-5p, hsa-miR-29b-3p, hsa-miR-339-3p, hsa-miR-422a, hsa-miR-574-3p

microRNA set: polysaccharide metabolic process
